dorsal prostate bud
Mus musculus, Alliance of Genome Resources curated wild-type expression

Identifier: EMAPA:36143
Parent terms: part of prostate bud
Child terms with annotated genes: epithelium of dorsal prostate bud (4)
Aspect: anatomical structure

Genes expressed here (3):
- Edar (ectodysplasin-A receptor): (TS26, RNA in situ) PMID:22898663; (TS25, RNA in situ) PMID:22898663
- Nkx3-1 (NK3 homeobox 1): (TS25, RNA in situ) PMID:22898663; (TS25, RNA in situ) PMID:9142502; 3 more
- Wnt10b (WNT family member 10B): (TS24, RNA in situ) PMID:22898663; (TS26, RNA in situ) PMID:22898663; 2 more

Further genes annotated to more specific terms (2):
Ar, Cdh1
